# proteasome core complex (GO:0005839)

Organism: Homo sapiens
Source: miEAA, GO Annotations indirect mature

microRNAs (267):
hsa-miR-6805-3p, hsa-miR-6801-5p, hsa-miR-6721-5p, hsa-miR-3613-3p, hsa-miR-153-5p, hsa-miR-192-5p, hsa-miR-206, hsa-miR-7856-5p, hsa-miR-6890-3p, hsa-miR-6860, hsa-miR-218-5p, hsa-miR-204-3p, hsa-miR-26a-5p, hsa-miR-4802-5p, hsa-miR-514a-5p, hsa-miR-6732-5p, hsa-miR-520g-3p, hsa-miR-767-5p, hsa-miR-367-5p, hsa-miR-4768-3p, hsa-miR-151a-3p, hsa-miR-4287, hsa-miR-651-5p, hsa-miR-3688-3p, hsa-miR-6741-3p,
hsa-miR-4772-3p, hsa-miR-924, hsa-miR-3183, hsa-miR-4747-5p, hsa-miR-6868-3p, hsa-miR-129-5p, hsa-miR-3135b, hsa-miR-185-3p, hsa-miR-4685-3p, hsa-miR-92a-3p, hsa-miR-6791-3p, hsa-miR-3184-3p, hsa-miR-5691, hsa-miR-548f-5p, hsa-miR-193b-3p, hsa-miR-4667-3p, hsa-miR-548aq-3p, hsa-miR-506-3p, hsa-miR-498-5p, hsa-miR-668-5p, hsa-miR-3658, hsa-miR-636, hsa-miR-192-3p, hsa-miR-3652, hsa-miR-548am-3p,
hsa-miR-106b-5p, hsa-miR-4638-5p, hsa-miR-6812-3p, hsa-miR-466, hsa-miR-504-3p, hsa-miR-548ah-3p, hsa-miR-548aj-5p, hsa-miR-10a-5p, hsa-miR-641, hsa-miR-103a-2-5p, hsa-miR-107, hsa-miR-2392, hsa-miR-26b-5p, hsa-miR-3668, hsa-miR-6873-3p, hsa-miR-616-3p, hsa-miR-1470, hsa-miR-1304-3p, hsa-miR-6773-3p, hsa-miR-7159-3p, hsa-miR-488-3p, hsa-miR-612, hsa-miR-191-5p, hsa-miR-659-3p, hsa-miR-6749-3p,
hsa-miR-3666, hsa-miR-99a-5p, hsa-miR-5701, hsa-miR-5680, hsa-miR-550b-3p, hsa-miR-1248, hsa-miR-3605-3p, hsa-miR-23b-5p, hsa-miR-346, hsa-miR-147a, hsa-miR-4643, hsa-miR-6819-3p, hsa-miR-106a-3p, hsa-miR-6817-3p, hsa-miR-6877-3p, hsa-miR-6829-3p, hsa-miR-660-3p, hsa-miR-383-3p, hsa-miR-224-3p, hsa-miR-454-3p, hsa-miR-302c-5p, hsa-miR-548z, hsa-miR-7977, hsa-miR-195-5p, hsa-miR-564,
hsa-miR-6515-5p, hsa-miR-6742-3p, hsa-miR-548j-3p, hsa-miR-3157-5p, hsa-miR-6791-5p, hsa-miR-548h-3p, hsa-miR-132-3p, hsa-miR-2682-3p, hsa-miR-593-5p, hsa-miR-6843-3p, hsa-miR-130a-3p, hsa-miR-215-3p, hsa-miR-15a-5p, hsa-miR-296-5p, hsa-miR-15b-5p, hsa-miR-1285-3p, hsa-miR-5008-3p, hsa-miR-183-5p, hsa-miR-6733-3p, hsa-miR-1249-5p, hsa-miR-3679-3p, hsa-miR-6078, hsa-miR-301b-3p, hsa-miR-1250-3p, hsa-miR-6720-3p,
hsa-miR-615-3p, hsa-miR-6737-3p, hsa-miR-5196-5p, hsa-miR-6778-3p, hsa-miR-431-5p, hsa-miR-29b-2-5p, hsa-miR-3973, hsa-miR-3187-5p, hsa-miR-208a-3p, hsa-miR-1291, hsa-miR-100-5p, hsa-miR-6836-3p, hsa-miR-29c-3p, hsa-miR-125b-5p, hsa-miR-4430, hsa-miR-676-5p, hsa-miR-3185, hsa-miR-1468-3p, hsa-miR-7157-3p, hsa-miR-4482-3p, hsa-miR-216a-5p, hsa-miR-193b-5p, hsa-miR-5571-5p, hsa-miR-4469, hsa-miR-200c-5p,
hsa-miR-891b, hsa-miR-16-5p, hsa-miR-4711-3p, hsa-let-7a-5p, hsa-miR-744-5p, hsa-miR-1193, hsa-miR-665, hsa-miR-5197-5p, hsa-miR-423-3p, hsa-miR-6867-3p, hsa-miR-3194-3p, hsa-miR-4755-3p, hsa-miR-939-3p, hsa-miR-4789-3p, hsa-miR-548ae-3p, hsa-miR-6783-3p, hsa-miR-6736-3p, hsa-miR-548x-3p, hsa-miR-6775-3p, hsa-miR-671-5p, hsa-miR-6797-5p, hsa-miR-548aw, hsa-miR-613, hsa-miR-3180-5p, hsa-miR-3978,
hsa-miR-122-5p, hsa-miR-6773-5p, hsa-miR-6798-5p, hsa-miR-1229-3p, hsa-miR-212-3p, hsa-miR-548l, hsa-miR-5001-3p, hsa-miR-6752-3p, hsa-miR-142-3p, hsa-miR-30e-5p, hsa-miR-548bb-3p, hsa-miR-6747-3p, hsa-miR-1226-3p, hsa-miR-6769b-3p, hsa-miR-221-3p, hsa-miR-378a-3p, hsa-miR-6800-3p, hsa-miR-1257, hsa-miR-5189-5p, hsa-miR-4797-5p, hsa-miR-548d-3p, hsa-miR-6724-5p, hsa-miR-661, hsa-miR-7113-3p, hsa-miR-6848-3p,
hsa-miR-4786-3p, hsa-miR-4723-3p, hsa-miR-25-3p, hsa-miR-4646-5p, hsa-miR-522-3p, hsa-miR-218-1-3p, hsa-miR-525-5p, hsa-miR-1247-3p, hsa-miR-548x-5p, hsa-miR-2276-5p, hsa-miR-1343-3p, hsa-miR-130b-5p, hsa-miR-4694-3p, hsa-miR-451b, hsa-miR-1307-3p, hsa-miR-186-5p, hsa-miR-215-5p, hsa-miR-130b-3p, hsa-miR-651-3p, hsa-miR-6781-3p, hsa-miR-1914-5p, hsa-miR-497-3p, hsa-miR-18a-5p, hsa-miR-6787-3p, hsa-miR-320a-3p,
hsa-miR-4691-3p, hsa-miR-92b-3p, hsa-miR-1267, hsa-miR-361-3p, hsa-miR-5007-5p, hsa-miR-124-3p, hsa-miR-548ac, hsa-miR-23a-5p, hsa-miR-6892-3p, hsa-miR-520h, hsa-miR-5193, hsa-miR-1237-3p, hsa-miR-3617-5p, hsa-miR-4292, hsa-miR-550a-3p, hsa-miR-4302, hsa-miR-7110-3p, hsa-miR-595, hsa-miR-1-3p, hsa-miR-4714-5p, hsa-miR-324-5p, hsa-miR-9500, hsa-miR-6505-3p, hsa-miR-4295, hsa-miR-548g-5p,
hsa-miR-520a-5p, hsa-miR-208b-3p, hsa-miR-6768-3p, hsa-miR-642a-5p, hsa-let-7e-5p, hsa-miR-6852-5p, hsa-miR-3159, hsa-miR-499a-5p, hsa-miR-18a-3p, hsa-miR-3664-5p, hsa-miR-518c-5p, hsa-miR-4709-3p, hsa-miR-1197, hsa-miR-548aj-3p, hsa-let-7c-5p, hsa-miR-301a-3p, hsa-miR-3194-5p
